Organism: Homo sapiens
Source: DisGeNET, all sources
Class: Disease or Syndrome

Score below 0.1, mostly text-mined (15):
AGT CD14 CRP IL6 CXCL8 LSAMP PTPN11 TAC1 TAT TNF BECN1 IVNS1ABP LAMP3 ACE2 RAB39B

Disease: Influenza A (H5N1)
UMLS: C2076596
